Organism: Homo sapiens
Source: miEAA, miRTarBase mature

microRNAs (1):
- hsa-miR-124-3p

microRNA set: TRIM7
